# PMC7991912 F2

Organism: Homo sapiens
Source: Enrichr library PFOCR Pathways 2023
Set type: genes read from a pathway figure of a published paper
Resource: https://pfocr.wikipathways.org/

Genes (20):
ELF4 FASN MCM2 PHGDH RPL13 RPL13-PS6 RPL17 RPL17-PS8 RPL23A RPL29 RPL35 RPL36 RPL36-PS12 RPL6 RPL6L RPL7 RPS14 RPS20 RPSA SH3BGRL3

Study: PMC7991912
